Organism: Homo sapiens
Source: miEAA, GO Annotations indirect mature

microRNAs (185):
hsa-let-7b-5p, hsa-miR-101-5p, hsa-miR-103a-2-5p, hsa-miR-106b-3p, hsa-miR-1185-5p, hsa-miR-1208, hsa-miR-1224-5p, hsa-miR-1229-3p, hsa-miR-125a-3p, hsa-miR-1267, hsa-miR-138-2-3p, hsa-miR-140-3p, hsa-miR-141-5p, hsa-miR-148b-3p, hsa-miR-149-5p, hsa-miR-155-5p, hsa-miR-17-3p, hsa-miR-17-5p, hsa-miR-181a-2-3p, hsa-miR-181a-5p, hsa-miR-181b-5p, hsa-miR-181c-5p, hsa-miR-181d-5p, hsa-miR-192-5p, hsa-miR-193b-3p,
hsa-miR-196a-3p, hsa-miR-197-3p, hsa-miR-200c-5p, hsa-miR-208a-5p, hsa-miR-208b-5p, hsa-miR-214-5p, hsa-miR-218-5p, hsa-miR-219b-5p, hsa-miR-23b-3p, hsa-miR-25-3p, hsa-miR-2681-3p, hsa-miR-26a-5p, hsa-miR-26b-5p, hsa-miR-296-3p, hsa-miR-29a-3p, hsa-miR-29b-2-5p, hsa-miR-29c-3p, hsa-miR-3121-3p, hsa-miR-3150b-3p, hsa-miR-3202, hsa-miR-320a-3p, hsa-miR-320b, hsa-miR-320c, hsa-miR-320d, hsa-miR-323b-5p,
hsa-miR-324-3p, hsa-miR-331-3p, hsa-miR-342-5p, hsa-miR-3605-5p, hsa-miR-3661, hsa-miR-367-5p, hsa-miR-3678-5p, hsa-miR-3679-5p, hsa-miR-3688-3p, hsa-miR-375-3p, hsa-miR-3912-3p, hsa-miR-3915, hsa-miR-3928-3p, hsa-miR-3978, hsa-miR-410-5p, hsa-miR-423-5p, hsa-miR-425-5p, hsa-miR-4262, hsa-miR-4423-3p, hsa-miR-4429, hsa-miR-4436b-3p, hsa-miR-4476, hsa-miR-4502, hsa-miR-4632-5p, hsa-miR-4649-5p,
hsa-miR-4652-3p, hsa-miR-4685-5p, hsa-miR-4689, hsa-miR-4694-3p, hsa-miR-4710, hsa-miR-4729, hsa-miR-4742-5p, hsa-miR-4743-3p, hsa-miR-4777-5p, hsa-miR-4784, hsa-miR-4789-3p, hsa-miR-4802-5p, hsa-miR-484, hsa-miR-494-3p, hsa-miR-494-5p, hsa-miR-501-5p, hsa-miR-5092, hsa-miR-510-3p, hsa-miR-518d-5p, hsa-miR-518e-5p, hsa-miR-518f-5p, hsa-miR-519a-5p, hsa-miR-519b-5p, hsa-miR-519c-5p, hsa-miR-520c-5p,
hsa-miR-522-5p, hsa-miR-523-5p, hsa-miR-526a-5p, hsa-miR-526b-5p, hsa-miR-544a, hsa-miR-548a-5p, hsa-miR-548ab, hsa-miR-548ac, hsa-miR-548ad-5p, hsa-miR-548ae-3p, hsa-miR-548ae-5p, hsa-miR-548ah-3p, hsa-miR-548aj-3p, hsa-miR-548ak, hsa-miR-548am-3p, hsa-miR-548am-5p, hsa-miR-548ap-5p, hsa-miR-548aq-3p, hsa-miR-548aq-5p, hsa-miR-548ar-5p, hsa-miR-548as-5p, hsa-miR-548au-5p, hsa-miR-548ay-5p, hsa-miR-548b-5p, hsa-miR-548bb-3p,
hsa-miR-548bb-5p, hsa-miR-548c-5p, hsa-miR-548d-3p, hsa-miR-548d-5p, hsa-miR-548h-3p, hsa-miR-548h-5p, hsa-miR-548i, hsa-miR-548j-3p, hsa-miR-548j-5p, hsa-miR-548o-5p, hsa-miR-548w, hsa-miR-548x-3p, hsa-miR-548y, hsa-miR-548z, hsa-miR-550a-3p, hsa-miR-552-3p, hsa-miR-5582-3p, hsa-miR-559, hsa-miR-5680, hsa-miR-576-5p, hsa-miR-600, hsa-miR-6071, hsa-miR-615-3p, hsa-miR-631, hsa-miR-642a-3p,
hsa-miR-642b-3p, hsa-miR-644a, hsa-miR-6508-5p, hsa-miR-6509-3p, hsa-miR-6514-3p, hsa-miR-656-3p, hsa-miR-6717-5p, hsa-miR-6721-5p, hsa-miR-6729-5p, hsa-miR-6735-5p, hsa-miR-6738-3p, hsa-miR-6811-3p, hsa-miR-6828-3p, hsa-miR-6837-5p, hsa-miR-6858-5p, hsa-miR-6876-5p, hsa-miR-6879-5p, hsa-miR-6894-5p, hsa-miR-7113-5p, hsa-miR-7154-3p, hsa-miR-765, hsa-miR-766-3p, hsa-miR-766-5p, hsa-miR-769-3p, hsa-miR-7843-5p,
hsa-miR-7977, hsa-miR-802, hsa-miR-8067, hsa-miR-8485, hsa-miR-877-3p, hsa-miR-891b, hsa-miR-92a-3p, hsa-miR-93-5p, hsa-miR-96-3p, hsa-miR-96-5p

microRNA set: GAIT complex (GO:0097452)
